response to methanol
Mus musculus, Gene Ontology annotations

Any process that results in a change in state or activity of a cell or an organism (in terms of movement, secretion, enzyme production, gene expression, etc.) as a result of a methanol stimulus.

Identifier: GO:0033986
Parent terms: is a response to alcohol
Aspect: biological process
Evidence codes: ISO sequence orthology

Genes annotated directly: involved in, ISO (4):
Serpina1e, Serpina1b, Serpina1a, Serpina1d
